Organism: Gallus gallus
Source: Gene Ontology annotations
Aspect: molecular function
Evidence codes: IBA biological aspect of ancestor; IEA electronic annotation

Genes annotated directly (1):
- IFNAR1: enables, IBA; IEA

GO term: type I interferon receptor activity
Combining with a type I interferon and transmitting the signal from one side of the membrane to the other to initiate a change in cell activity. Type I interferons include the interferon-alpha, beta, delta, epsilon, zeta, kappa, tau, and omega gene families.
Identifier: GO:0004905
Synonyms: type I IFN receptor activity
Parent terms: is a interferon receptor activity
